# cellular response to putrescine

Organism: Rattus norvegicus
Source: Gene Ontology annotations
Aspect: biological process
Evidence codes: IDA direct assay; IEP expression pattern

Any process that results in a change in state or activity of a cell (in terms of movement, secretion, enzyme production, gene expression, etc.) as a result of a putrescine stimulus.

Genes annotated directly (2):
- Hnrnpd (heterogeneous nuclear ribonucleoprotein D): involved in, IDA PMID:20805360
- Myc (MYC proto-oncogene, bHLH transcription factor): involved in, IEP PMID:8048943

Identifier: GO:1904586
Synonyms: cellular response to 1,4-Butanediamine; cellular response to 1,4-Diaminobutane; cellular response to tetramethylenediamine
Parent terms: is a cellular response to nitrogen compound; is a response to putrescine
